Organism: Homo sapiens
Source: ChEA3 tissue library, fibroblast
Content: genes co-expressed with the factor in samples of this tissue

Co-expressed genes (300):
AUNIP, SPATA31A7, KDM2B, RP13-104F24.3, LAT2, GINS4, CHCHD5, YPEL1, LCTL, KRTAP9-6, RP11-483G21.3, PDILT, ELOCP33, RP11-488C13.1, DDX51, PABIR3, CHST9, CYTH4, GAL3ST1, ZNF431, CCDC62, ZNF283, SHE, HAVCR2, ZNF347,
H2AZP3, KCNJ11, INKA2, GCNA, ZNF660, P2RX5-TAX1BP3, CLDN16, AIPL1, MYO15A, BCL2L14, OSGEP, ZNF724, HCAR1, ART3, TSEN54, CTXND1, IMP4, RTP1, ZNF611, GRAMD4P3, AC009967.3, FLG2, HDAC6, AC016582.2, CEP44,
CREG2, AC016712.1, RP11-586D19.1, HSFY2, DNAJB13, MRPL20, CBX4, AC073551.1, RPL26P37, C2orf15, CH507-9B2.9, ZNF426, RP11-731J8.1, KARS1P3, RP11-753C18.8, RMND5B, MRPL49P1, PTPN3, SLC35A3, RABL2B, RP11-6J24.3, WFDC8, PRND, TMPRSS3, FDPSP4,
RP11-361A23.3, VN1R107P, RP11-566K19.12, PRSS27, RPAIN, GPRASP3, METTL6, RP11-176H8.3, NPM1P2, ASB11, AACS, USP1, RHEX, AC112229.1, MPV17L, ZNF962P, MYO18A, GP1BB, FKBP2, AK7, SLC13A1, RP11-796G6.1, PTGDR2, GNG4, OPA3,
GNL2, RDH13, RNF125, MSH5, ANAPC7, CDT1, ODAPH, MINAR2, KCTD18, CA1, CTD-2230M5.1, AGBL4, GLTP, SLC5A2, DFFA, ACAP1, SLC22A11, THNSL1, HBG2, SIRPB2, HYAL4, PDZD7, MTF1, POLR2J2, ZNF829,
RAD18, ASS1P2, ZNF385C, IQCC, IMMP1L, NPAT, NWD1, RP11-893G17.4, DIPK2B, KHDC1, PTCD1, CYP1A2, CIMAP1C, FOXRED2, DGCR6, RP11-270M14.1, OR2A15P, RP11-4M23.7, RP11-139F4.2, FRMPD1, IVD, LRRC57, RPP14, ATP5MKP1, ARID3B,
RAF1P1, STAG3L2, FBXL8, MED18, RP11-77H9.1, CTD-3018O17.6, CEP104, VPS33B, RP11-162A23.5, CTD-2542C24.2, C1orf35, TMEM97, HOGA1, RPF2, CD33, RP11-697H10.1, CCDC74BP1, FUZ, ACBD7, CCDC198, AC010492.5, RRP8, RP3-369A17.6, IAPP, PEX26,
CSNK2A1, LRRC25, MS4A7, RPL21P106, ZNF764, CHRNA5, NDUFA6, ZNF554, CTD-2282P23.1, RP13-104F24.1, RP11-347C12.12, RNASEK-C17orf49, TREML2, UGT2B11, USP13, SCNM1, RP11-274J15.2, AP000347.2, RP11-111F16.2, FRG2, VRK1, MRPS31, C1DP1, GTF3C4, RP11-606M12.1,
AC022210.2, JMJD7-PLA2G4B, DALRD3, NCKAP5, AEBP2, CISD3, NSA2, PDXP, PNPO, GS1-309P15.4, RP11-451M19.2, RP11-2I17.1, SAC3D1, ARL17B, GCNT1P2, RP11-115A14.1, RP11-305O4.2, POLQ, NDUFB4P10, RP11-1042B17.4, AP4S1, HAMP, KNOP1, ZNF526, CA13,
GTF2F2, ERCC1, AC110926.4, LRTOMT, CIITA, ZNF500, AXL, TMEM40, RAD51, KRT18P7, CYP4B1, MRE11, SAP18P3, NIPAL1, NFKBID, NOTO, AC254995.1, RPL24P2, RP11-758G22.1, SCLT1, GTPBP8, UGT1A1, DOC2A, CCDC28A-AS1, RPL21P122,
KLC3, GS1-114I9.3, TREX2, PGAM5, TRIM69, SRSF3, DPYSL5, SLC30A8, ALKBH2, G6PC2, PCDHA10, AL360294.1, AC004945.1, ELP6, BRI3BP, SYNE4, AKAP5, TMEM41B, FTLP8, RP11-1023L17.2, PAAF1, NAIF1, DENND5B, RPSAP61, MTND2P29,
ZNF8, EMG1, MIER1, HSPE1P21, SUMO2P1, DZANK1, RP11-454F8.2, CAPS, CELA2A, GP5, GINS3, BPIFB1, VSIG1, POLR1G, TRIM63, ZNF765, BRICD5, GPS2P1, OR2A42, EME1, GRIK1, RFC2, CTC-543D15.1, RBL1, NOM1

Transcription factor: ZNF689 (zinc finger protein 689)
